Organism: Homo sapiens
Source: Harmonizome dataset HMDB Metabolites of Enzymes
Set type: metabolite
Association: protein-metabolite associations by manual literature curation
Measurement: association by literature curation

Genes (34):
APOA1 APOA4 APOA5 APOB APOC3 APOE CD36 CEL CES1 CETP CPT1A CPT1B CPT2 DGAT1 DGAT2 LIPA LIPC LIPE LIPF LIPG LPL MGLL MOGAT1 MOGAT2 MOGAT3
MTTP P4HB PLB1 PNLIP PNLIPRP1 PNLIPRP2 PNPLA3 PNPLA4 SLC27A1

Set: TG(20:1(11Z)/18:1(11Z)/18:4(6Z,9Z,12Z,15Z))
Link: http://www.hmdb.ca/metabolites/HMDB50484
